Organism: Homo sapiens
Source: Harmonizome dataset Reactome Pathways
Set type: pathway
Association: protein-pathway associations from curated pathways
Measurement: association by literature curation

Genes (31):
NELFB, POLR2J, POLR2H, POLR2I, CTDP1, ELOB, POLR2E, ELOC, POLR2K, CCNT1, POLR2B, NELFA, SSRP1, POLR2C, ELOA, SUPT5H, ELL, POLR2D, GTF2F2, POLR2A, NELFCD, CCNT2, CDK9, SUPT4H1, SUPT16H,
NELFE, GTF2F1, TCEA1, POLR2F, POLR2L, POLR2G

Set: HIV elongation arrest and recovery
Link: http://www.reactome.org/PathwayBrowser/#/R-HSA-167287
